Gene list: MIR155 Role in Th17-Cell in Multiple Sclerosis
Species: Homo sapiens
Database: Enrichr library Elsevier Pathway Collection
Set type: genes taking part in a curated pathway
Resource: http://www.transgene.ru/disease-pathways/

Genes (9):
CD86, NFKBIA, MAP3K8, PDPK1, CD47, MAP3K14, CD28, MIR155, AKT1
